Gene list: MP:0000850 absent cerebellum
Species: Mus musculus
Database: Enrichr library MGI Mammalian Phenotype 2017
Set type: genes associated with a phenotype

Genes (10):
Fgf8, Gbx2, Lmx1b, Pax2, Phgdh, Ptf1a, Sp8, Wnt1, Zfp423, Zic3
